# cytoplasmic vesicle lumen

Organism: Canis lupus familiaris
Source: Gene Ontology annotations
Aspect: cellular component
Evidence codes: IEA electronic annotation

The volume enclosed by a cytoplasmic vesicle.

Genes annotated directly (2):
- ADA (adenosine deaminase): located in, IEA
- FASLG (Fas ligand): located in, IEA

Further genes annotated to more specific terms (7):
DBH GHRL GRP PCSK1 PDYN PENK VPS13A

Identifier: GO:0060205
Parent terms: is a vesicle lumen; is a intracellular organelle lumen; part of cytoplasmic vesicle
Child terms with annotated genes: secretory granule lumen (7)
